Cell type: CD4+ Tcm
Species: Homo sapiens
Database: xCell

Signature 1 from BLUEPRINT (43):
- ADSL (adenylosuccinate lyase)
- AK1 (adenylate kinase 1)
- ANKRD55 (ankyrin repeat domain 55)
- BAG3 (BAG cochaperone 3)
- CBLL1 (Cbl proto-oncogene like 1)
- CD247 (CD247 molecule)
- CD40LG (CD40 ligand)
- CNIH4 (cornichon family member 4)
- CORO7 (coronin 7)
- CSNK1D (casein kinase 1 delta)
- CTLA4 (cytotoxic T-lymphocyte associated protein 4)
- DHX16 (DEAH-box helicase 16)
- DNMT1 (DNA methyltransferase 1)
- EDC4 (enhancer of mRNA decapping 4)
- ESS2 (ess-2 spliceosome associated protein)
- EXOC1 (exocyst complex component 1)
- FAM193B (family with sequence similarity 193 member B)
- FBXL8 (F-box and leucine rich repeat protein 8)
- GOLGB1 (golgin B1)
- HUWE1 (HECT, UBA and WWE domain containing E3 ubiquitin protein ligase 1)
- ICOS (inducible T cell costimulator)
- ITIH4 (inter-alpha-trypsin inhibitor heavy chain 4)
- KDM3A (lysine demethylase 3A)
- MAN2C1 (mannosidase alpha class 2C member 1)
- MTO1 (mitochondrial tRNA translation optimization 1)
- MYO16 (myosin XVI)
- NFRKB (nuclear factor related to kappaB binding protein)
- NR2C1 (nuclear receptor subfamily 2 group C member 1)
- NXF1 (nuclear RNA export factor 1)
- PLCG1 (phospholipase C gamma 1)
- POLR2A (RNA polymerase II subunit A)
- PSMD2 (proteasome 26S subunit ubiquitin receptor, non-ATPase 2)
- RAD9A (RAD9 checkpoint clamp component A)
- RAE1 (ribonucleic acid export 1)
- RBM5 (RNA binding motif protein 5)
- SGSM2 (small G protein signaling modulator 2)
- SORCS3 (sortilin related VPS10 domain containing receptor 3)
- SPTAN1 (spectrin alpha, non-erythrocytic 1)
- SUPT6H (SPT6 homolog, histone chaperone and transcription elongation factor)
- TSC1 (TSC complex subunit 1)
- USP36 (ubiquitin specific peptidase 36)
- USP4 (ubiquitin specific peptidase 4)
- ZNF638 (zinc finger protein 638)

Signature 2 from BLUEPRINT (39):
- EXOC1 (exocyst complex component 1)
- MSL3 (MSL complex subunit 3)
- SEPTIN10 (septin 10)
- TSC1 (TSC complex subunit 1)
- ANKRD55 (ankyrin repeat domain 55)
- KDM3A (lysine demethylase 3A)
- USP36 (ubiquitin specific peptidase 36)
- SPTAN1 (spectrin alpha, non-erythrocytic 1)
- ICOS (inducible T cell costimulator)
- DHX16 (DEAH-box helicase 16)
- CTLA4 (cytotoxic T-lymphocyte associated protein 4)
- FAM193B (family with sequence similarity 193 member B)
- TRAF3IP3 (TRAF3 interacting protein 3)
- YLPM1 (YLP motif containing 1)
- TPR (translocated promoter region, nuclear basket protein)
- RBM5 (RNA binding motif protein 5)
- MYO16 (myosin XVI)
- GOLGB1 (golgin B1)
- CNIH4 (cornichon family member 4)
- NFRKB (nuclear factor related to kappaB binding protein)
- BAG3 (BAG cochaperone 3)
- SGSM2 (small G protein signaling modulator 2)
- TRADD (TNFRSF1A associated via death domain)
- WDR59 (WD repeat domain 59)
- CD2 (CD2 molecule)
- DNMT1 (DNA methyltransferase 1)
- ITIH4 (inter-alpha-trypsin inhibitor heavy chain 4)
- CD40LG (CD40 ligand)
- SORCS3 (sortilin related VPS10 domain containing receptor 3)
- PLCG1 (phospholipase C gamma 1)
- CBLL1 (Cbl proto-oncogene like 1)
- AAK1 (AP2 associated kinase 1)
- CD247 (CD247 molecule)
- FBXL8 (F-box and leucine rich repeat protein 8)
- CCR7 (C-C motif chemokine receptor 7)
- ARHGAP15 (Rho GTPase activating protein 15)
- AK1 (adenylate kinase 1)
- EDC4 (enhancer of mRNA decapping 4)
- NR2C1 (nuclear receptor subfamily 2 group C member 1)

Signature 3 from BLUEPRINT (87):
- DDX24 (DEAD-box helicase 24)
- COL5A3 (collagen type V alpha 3 chain)
- LY9 (lymphocyte antigen 9)
- POLR2A (RNA polymerase II subunit A)
- PCDHGA9 (protocadherin gamma subfamily A, 9)
- CTLA4 (cytotoxic T-lymphocyte associated protein 4)
- WDR59 (WD repeat domain 59)
- NR2C1 (nuclear receptor subfamily 2 group C member 1)
- IPCEF1 (interaction protein for cytohesin exchange factors 1)
- CNIH4 (cornichon family member 4)
- ICOS (inducible T cell costimulator)
- GOLGB1 (golgin B1)
- MYO16 (myosin XVI)
- NPAT (nuclear protein, coactivator of histone transcription)
- ITIH4 (inter-alpha-trypsin inhibitor heavy chain 4)
- CAMSAP1 (calmodulin regulated spectrin associated protein 1)
- MAN2C1 (mannosidase alpha class 2C member 1)
- CA5B (carbonic anhydrase 5B)
- NME6 (NME/NM23 nucleoside diphosphate kinase 6)
- DHX16 (DEAH-box helicase 16)
- CCR7 (C-C motif chemokine receptor 7)
- MTO1 (mitochondrial tRNA translation optimization 1)
- BAG3 (BAG cochaperone 3)
- UBQLN2 (ubiquilin 2)
- CD247 (CD247 molecule)
- KDM3A (lysine demethylase 3A)
- EIF2B5 (eukaryotic translation initiation factor 2B subunit epsilon)
- SEPTIN10 (septin 10)
- PLCL1 (phospholipase C like 1 (inactive))
- TPR (translocated promoter region, nuclear basket protein)
- CBLL1 (Cbl proto-oncogene like 1)
- CSNK1D (casein kinase 1 delta)
- SMG5 (SMG5 nonsense mediated mRNA decay factor)
- SLAMF1 (signaling lymphocytic activation molecule family member 1)
- HUWE1 (HECT, UBA and WWE domain containing E3 ubiquitin protein ligase 1)
- EXOC1 (exocyst complex component 1)
- MCF2L2 (MCF.2 cell line derived transforming sequence-like 2)
- RAE1 (ribonucleic acid export 1)
- DNMT1 (DNA methyltransferase 1)
- TCF25 (TCF25 ribosome quality control complex subunit)
- PSMD2 (proteasome 26S subunit ubiquitin receptor, non-ATPase 2)
- NUP85 (nucleoporin 85)
- SGSM2 (small G protein signaling modulator 2)
- NXF1 (nuclear RNA export factor 1)
- FAM193B (family with sequence similarity 193 member B)
- KBTBD2 (kelch repeat and BTB domain containing 2)
- CD40LG (CD40 ligand)
- GGA3 (golgi associated, gamma adaptin ear containing, ARF binding protein 3)
- ZNF638 (zinc finger protein 638)
- SPTAN1 (spectrin alpha, non-erythrocytic 1)
- FASTK (Fas activated serine/threonine kinase)
- ITGB1BP1 (integrin subunit beta 1 binding protein 1)
- ZNF200 (zinc finger protein 200)
- AK1 (adenylate kinase 1)
- TRADD (TNFRSF1A associated via death domain)
- USP39 (ubiquitin specific peptidase 39)
- ADSL (adenylosuccinate lyase)
- SORCS3 (sortilin related VPS10 domain containing receptor 3)
- OLAH (oleoyl-ACP hydrolase)
- NAP1L4 (nucleosome assembly protein 1 like 4)
- USP10 (ubiquitin specific peptidase 10)
- ANKRD55 (ankyrin repeat domain 55)
- ARHGAP15 (Rho GTPase activating protein 15)
- YLPM1 (YLP motif containing 1)
- TSC1 (TSC complex subunit 1)
- WDR6 (WD repeat domain 6)
- EDC4 (enhancer of mRNA decapping 4)
- AAK1 (AP2 associated kinase 1)
- TRAF3IP3 (TRAF3 interacting protein 3)
- CORO7 (coronin 7)
- UBASH3A (ubiquitin associated and SH3 domain containing A)
- NFRKB (nuclear factor related to kappaB binding protein)
- RBM5 (RNA binding motif protein 5)
- SUPT6H (SPT6 homolog, histone chaperone and transcription elongation factor)
- DIDO1 (death inducer-obliterator 1)
- FBXL8 (F-box and leucine rich repeat protein 8)
- CD2 (CD2 molecule)
- PIGG (phosphatidylinositol glycan anchor biosynthesis class G (EMM blood group))
- MSL3 (MSL complex subunit 3)
- RAD9A (RAD9 checkpoint clamp component A)
- INPP5E (inositol polyphosphate-5-phosphatase E)
- USP4 (ubiquitin specific peptidase 4)
- ESS2 (ess-2 spliceosome associated protein)
- ACAP1 (ArfGAP with coiled-coil, ankyrin repeat and PH domains 1)
- ANAPC5 (anaphase promoting complex subunit 5)
- PLCG1 (phospholipase C gamma 1)
- USP36 (ubiquitin specific peptidase 36)

Signature 1 from HPCA (56):
- KBTBD4 (kelch repeat and BTB domain containing 4)
- GP5 (glycoprotein V platelet)
- IDUA (alpha-L-iduronidase)
- NCK2 (NCK adaptor protein 2)
- SPEG (striated muscle enriched protein kinase)
- TNFRSF4 (TNF receptor superfamily member 4)
- CD48 (CD48 molecule)
- ITK (IL2 inducible T cell kinase)
- ARID5B (AT-rich interaction domain 5B)
- CD4 (CD4 molecule)
- CTLA4 (cytotoxic T-lymphocyte associated protein 4)
- FBXL8 (F-box and leucine rich repeat protein 8)
- DLEC1 (DLEC1 cilia and flagella associated protein)
- ANKRD55 (ankyrin repeat domain 55)
- XPC (XPC complex subunit, DNA damage recognition and repair factor)
- NCDN (neurochondrin)
- NOP53 (NOP53 ribosome biogenesis factor)
- TRMT61A (tRNA methyltransferase 61A)
- CDC14A (cell division cycle 14A)
- SNPH (syntaphilin)
- CD6 (CD6 molecule)
- TPO (thyroid peroxidase)
- ARHGAP15 (Rho GTPase activating protein 15)
- SARDH (sarcosine dehydrogenase)
- FXYD7 (FXYD domain containing ion transport regulator 7)
- ERN1 (endoplasmic reticulum to nucleus signaling 1)
- ICOS (inducible T cell costimulator)
- CD5 (CD5 molecule)
- TRADD (TNFRSF1A associated via death domain)
- PSD (pleckstrin and Sec7 domain containing)
- HNRNPUL1 (heterogeneous nuclear ribonucleoprotein U like 1)
- SCNN1D (sodium channel epithelial 1 subunit delta)
- CD40LG (CD40 ligand)
- RPL38 (ribosomal protein L38)
- GMEB2 (glucocorticoid modulatory element binding protein 2)
- OBSCN (obscurin, cytoskeletal calmodulin and titin-interacting RhoGEF)
- DVL1 (dishevelled segment polarity protein 1)
- CDC50B (cell division cycle 50 P4-ATPase accessory subunit B)
- MORC2 (MORC family CW-type zinc finger 2)
- SLC4A5 (solute carrier family 4 member 5)
- UBASH3A (ubiquitin associated and SH3 domain containing A)
- ZXDB (zinc finger X-linked duplicated B)
- POU6F1 (POU class 6 homeobox 1)
- RRS1 (regulator of ribosome synthesis 1)
- DNAI2 (dynein axonemal intermediate chain 2)
- TRIM46 (tripartite motif containing 46)
- TNFSF8 (TNF superfamily member 8)
- CD28 (CD28 molecule)
- TCF20 (transcription factor 20)
- KRT1 (keratin 1)
- TRAT1 (T cell receptor associated transmembrane adaptor 1)
- GPR15 (G protein-coupled receptor 15)
- ZC3HAV1 (zinc finger CCCH-type containing, antiviral 1)
- PNMA3 (PNMA family member 3)
- DAB1 (DAB adaptor protein 1)
- BMPR1A (bone morphogenetic protein receptor type 1A)

Signature 2 from HPCA (77):
- ACAP1 (ArfGAP with coiled-coil, ankyrin repeat and PH domains 1)
- ANKRD55 (ankyrin repeat domain 55)
- ARHGAP15 (Rho GTPase activating protein 15)
- ARID5B (AT-rich interaction domain 5B)
- BMPR1A (bone morphogenetic protein receptor type 1A)
- CCR4 (C-C motif chemokine receptor 4)
- CD28 (CD28 molecule)
- CD4 (CD4 molecule)
- CD40LG (CD40 ligand)
- CD48 (CD48 molecule)
- CD5 (CD5 molecule)
- CD6 (CD6 molecule)
- CDC14A (cell division cycle 14A)
- CDC50B (cell division cycle 50 P4-ATPase accessory subunit B)
- CDKN2AIP (CDKN2A interacting protein)
- CRY2 (cryptochrome circadian regulator 2)
- CTLA4 (cytotoxic T-lymphocyte associated protein 4)
- DAB1 (DAB adaptor protein 1)
- DLEC1 (DLEC1 cilia and flagella associated protein)
- DNAI2 (dynein axonemal intermediate chain 2)
- DNAJB1 (DnaJ heat shock protein family (Hsp40) member B1)
- DVL1 (dishevelled segment polarity protein 1)
- ERN1 (endoplasmic reticulum to nucleus signaling 1)
- FBXL8 (F-box and leucine rich repeat protein 8)
- FXYD7 (FXYD domain containing ion transport regulator 7)
- GMEB2 (glucocorticoid modulatory element binding protein 2)
- GP5 (glycoprotein V platelet)
- GPR15 (G protein-coupled receptor 15)
- HNRNPUL1 (heterogeneous nuclear ribonucleoprotein U like 1)
- ICOS (inducible T cell costimulator)
- IDUA (alpha-L-iduronidase)
- IKZF1 (IKAROS family zinc finger 1)
- ITK (IL2 inducible T cell kinase)
- JOSD1 (Josephin domain containing 1)
- KBTBD4 (kelch repeat and BTB domain containing 4)
- KRT1 (keratin 1)
- LTA (lymphotoxin alpha)
- MORC2 (MORC family CW-type zinc finger 2)
- NCDN (neurochondrin)
- NCK2 (NCK adaptor protein 2)
- NDRG3 (NDRG family member 3)
- NOP53 (NOP53 ribosome biogenesis factor)
- OBSCN (obscurin, cytoskeletal calmodulin and titin-interacting RhoGEF)
- PNMA3 (PNMA family member 3)
- POU6F1 (POU class 6 homeobox 1)
- PSD (pleckstrin and Sec7 domain containing)
- PURA (purine rich element binding protein A)
- RPL38 (ribosomal protein L38)
- RPS16 (ribosomal protein S16)
- RPS21 (ribosomal protein S21)
- RRS1 (regulator of ribosome synthesis 1)
- SARDH (sarcosine dehydrogenase)
- SCNN1D (sodium channel epithelial 1 subunit delta)
- SEPTIN9 (septin 9)
- SIRPG (signal regulatory protein gamma)
- SLC4A5 (solute carrier family 4 member 5)
- SNPH (syntaphilin)
- SNTG2 (syntrophin gamma 2)
- SPEG (striated muscle enriched protein kinase)
- STK11 (serine/threonine kinase 11)
- TAB2 (TGF-beta activated kinase 1 (MAP3K7) binding protein 2)
- TCF20 (transcription factor 20)
- TFAP4 (transcription factor AP-4)
- THAP11 (THAP domain containing 11)
- TNFRSF4 (TNF receptor superfamily member 4)
- TNFSF8 (TNF superfamily member 8)
- TOMM7 (translocase of outer mitochondrial membrane 7)
- TPO (thyroid peroxidase)
- TRADD (TNFRSF1A associated via death domain)
- TRAT1 (T cell receptor associated transmembrane adaptor 1)
- TRIM46 (tripartite motif containing 46)
- TRMT61A (tRNA methyltransferase 61A)
- UBASH3A (ubiquitin associated and SH3 domain containing A)
- XPC (XPC complex subunit, DNA damage recognition and repair factor)
- ZC3HAV1 (zinc finger CCCH-type containing, antiviral 1)
- ZRSR2 (zinc finger CCCH-type, RNA binding motif and serine/arginine rich 2)
- ZXDB (zinc finger X-linked duplicated B)

Signature 3 from HPCA (37):
ANKRD55, ARHGAP15, CD28, CD40LG, CD48, CD5, CD6, CDC14A, CDC50B, CTLA4, DAB1, DLEC1, DNAI2, ERN1, FBXL8, FXYD7, GP5, GPR15, ICOS, ITK, KRT1, MORC2, NCK2, NOP53, OBSCN,
POU6F1, PSD, RPL38, RRS1, SNPH, TNFRSF4, TNFSF8, TPO, TRADD, TRAT1, TRMT61A, UBASH3A

Signature 1 from NOVERSHTERN (22):
- POU6F1 (POU class 6 homeobox 1)
- FXYD7 (FXYD domain containing ion transport regulator 7)
- KRT1 (keratin 1)
- ANKRD55 (ankyrin repeat domain 55)
- FBXL8 (F-box and leucine rich repeat protein 8)
- OBSCN (obscurin, cytoskeletal calmodulin and titin-interacting RhoGEF)
- CD40LG (CD40 ligand)
- CCR4 (C-C motif chemokine receptor 4)
- SLC4A5 (solute carrier family 4 member 5)
- TRAT1 (T cell receptor associated transmembrane adaptor 1)
- CDC14A (cell division cycle 14A)
- DLEC1 (DLEC1 cilia and flagella associated protein)
- SIRPG (signal regulatory protein gamma)
- TPO (thyroid peroxidase)
- TRADD (TNFRSF1A associated via death domain)
- DAB1 (DAB adaptor protein 1)
- ERN1 (endoplasmic reticulum to nucleus signaling 1)
- CCR8 (C-C motif chemokine receptor 8)
- ICOS (inducible T cell costimulator)
- GPR15 (G protein-coupled receptor 15)
- CTLA4 (cytotoxic T-lymphocyte associated protein 4)
- DNAJB1 (DnaJ heat shock protein family (Hsp40) member B1)

Signature 2 from NOVERSHTERN (19):
CTLA4 CCR4 SIRPG ICOS OBSCN POU6F1 DNAJB1 CCR8 TPO DAB1 ANKRD55 GPR15 ERN1 TRADD FBXL8 DLEC1 FXYD7 KRT1 TRAT1

Signature 3 from NOVERSHTERN (58):
- ANKRD55 (ankyrin repeat domain 55)
- APBB1 (amyloid beta precursor protein binding family B member 1)
- ARHGAP15 (Rho GTPase activating protein 15)
- CCR4 (C-C motif chemokine receptor 4)
- CCR6 (C-C motif chemokine receptor 6)
- CCR7 (C-C motif chemokine receptor 7)
- CCR8 (C-C motif chemokine receptor 8)
- CD28 (CD28 molecule)
- CD40LG (CD40 ligand)
- CD48 (CD48 molecule)
- CD5 (CD5 molecule)
- CD6 (CD6 molecule)
- CDC14A (cell division cycle 14A)
- CDC50B (cell division cycle 50 P4-ATPase accessory subunit B)
- COL5A3 (collagen type V alpha 3 chain)
- CTLA4 (cytotoxic T-lymphocyte associated protein 4)
- DAB1 (DAB adaptor protein 1)
- DLEC1 (DLEC1 cilia and flagella associated protein)
- DNAI2 (dynein axonemal intermediate chain 2)
- DNAJB1 (DnaJ heat shock protein family (Hsp40) member B1)
- DVL1 (dishevelled segment polarity protein 1)
- ERN1 (endoplasmic reticulum to nucleus signaling 1)
- FBXL8 (F-box and leucine rich repeat protein 8)
- FXYD7 (FXYD domain containing ion transport regulator 7)
- GP5 (glycoprotein V platelet)
- GPR15 (G protein-coupled receptor 15)
- GPR25 (G protein-coupled receptor 25)
- ICOS (inducible T cell costimulator)
- IL2RA (interleukin 2 receptor subunit alpha)
- ITK (IL2 inducible T cell kinase)
- KALRN (kalirin RhoGEF kinase)
- KRT1 (keratin 1)
- MORC2 (MORC family CW-type zinc finger 2)
- NCK2 (NCK adaptor protein 2)
- NOP53 (NOP53 ribosome biogenesis factor)
- OBSCN (obscurin, cytoskeletal calmodulin and titin-interacting RhoGEF)
- PLCG1 (phospholipase C gamma 1)
- PLCH2 (phospholipase C eta 2)
- PLXDC1 (plexin domain containing 1)
- PNMA3 (PNMA family member 3)
- POU6F1 (POU class 6 homeobox 1)
- PSD (pleckstrin and Sec7 domain containing)
- RPL38 (ribosomal protein L38)
- RRS1 (regulator of ribosome synthesis 1)
- SARDH (sarcosine dehydrogenase)
- SEPTIN9 (septin 9)
- SIRPG (signal regulatory protein gamma)
- SNPH (syntaphilin)
- SNTG2 (syntrophin gamma 2)
- SOCS3 (suppressor of cytokine signaling 3)
- TNFRSF4 (TNF receptor superfamily member 4)
- TNFSF8 (TNF superfamily member 8)
- TPO (thyroid peroxidase)
- TRADD (TNFRSF1A associated via death domain)
- TRAT1 (T cell receptor associated transmembrane adaptor 1)
- UBASH3A (ubiquitin associated and SH3 domain containing A)
- ZFYVE9 (zinc finger FYVE-type containing 9)
- ZXDB (zinc finger X-linked duplicated B)
